syndactyly type 4
Rattus norvegicus, Rat Genome Database disease ontology annotations

A syndactyly characterized by complete bilateral syndactyly involving all digits 1 to 5 that has material basis in heterozygous mutation of a SHH regulatory element in intron 5 of the LMBR1 gene on chromosome 7q36.3.

Identifier: DOID:0111818
Synonyms: Haas type polysyndactyly; Haas type syndactyly; SD4; SDTY4; syndactyly type IV
Parent terms: is a autosomal dominant disease; is a syndactyly; is a polydactyly
Evidence codes: ISO sequence orthology

Genes annotated directly (2):
- Lmbr1 (limb development membrane protein 1): ISO from CTD; ISO from OMIM; ISO from ClinVar PMID:25741868
- Shh (sonic hedgehog signaling molecule): ISO PMID:18417549
